Organism: Homo sapiens
Source: Harmonizome dataset Pathway Commons Protein-Protein Interactions
Set type: interacting protein
Association: protein-protein associations from low-throughput or high-throughput protein-protein interaction data
Measurement: association by data aggregation

Genes (133):
- ACADS (acyl-CoA dehydrogenase short chain)
- ADGRF5 (adhesion G protein-coupled receptor F5)
- AFG3L2 (AFG3 like matrix AAA peptidase subunit 2)
- AGPAT5 (1-acylglycerol-3-phosphate O-acyltransferase 5)
- AHCTF1 (AT-hook containing transcription factor 1)
- AKAP8 (A-kinase anchoring protein 8)
- ALB (albumin)
- ALPI (alkaline phosphatase, intestinal)
- ATAD3A (ATPase family AAA domain containing 3A)
- ATP1A1 (ATPase Na+/K+ transporting subunit alpha 1)
- ATP2A2 (ATPase sarcoplasmic/endoplasmic reticulum Ca2+ transporting 2)
- CCDC9 (coiled-coil domain containing 9)
- CEBPZ (CCAAT enhancer binding protein zeta)
- CEP152 (centrosomal protein 152)
- CLASP1 (cytoplasmic linker associated protein 1)
- CPT1A (carnitine palmitoyltransferase 1A)
- CTNNA1 (catenin alpha 1)
- CTNNB1 (catenin beta 1)
- DCP2 (decapping mRNA 2)
- DDB1 (damage specific DNA binding protein 1)
- DDX21 (DExD-box helicase 21)
- DDX41 (DEAD-box helicase 41)
- DHCR7 (7-dehydrocholesterol reductase)
- DHX33 (DEAH-box helicase 33)
- DHX9 (DExH-box helicase 9)
- DOCK8 (dedicator of cytokinesis 8)
- E2F3 (E2F transcription factor 3)
- EEF1A1 (eukaryotic translation elongation factor 1 alpha 1)
- EFTUD2 (elongation factor Tu GTP binding domain containing 2)
- ENOX2 (ecto-NOX disulfide-thiol exchanger 2)
- GPAM (glycerol-3-phosphate acyltransferase, mitochondrial)
- GPD2 (glycerol-3-phosphate dehydrogenase 2)
- GPS1 (G protein pathway suppressor 1)
- GRB2 (growth factor receptor bound protein 2)
- GTPBP1 (GTP binding protein 1)
- HADHA (hydroxyacyl-CoA dehydrogenase trifunctional multienzyme complex subunit alpha)
- HELLS (helicase, lymphoid specific)
- HIVEP1 (HIVEP zinc finger 1)
- HLTF (helicase like transcription factor)
- HNRNPU (heterogeneous nuclear ribonucleoprotein U)
- HSPA5 (heat shock protein family A (Hsp70) member 5)
- HSPA6 (heat shock protein family A (Hsp70) member 6)
- HSPA9 (heat shock protein family A (Hsp70) member 9)
- IMMT (inner membrane mitochondrial protein)
- IMPA1 (inositol monophosphatase 1)
- INTS3 (integrator complex subunit 3)
- INTS5 (integrator complex subunit 5)
- INTS6 (integrator complex subunit 6)
- IRF5 (interferon regulatory factor 5)
- ITGB1 (integrin subunit beta 1)
- KAT2A (lysine acetyltransferase 2A)
- KDM1A (lysine demethylase 1A)
- KRT1 (keratin 1)
- KRT14 (keratin 14)
- KRT9 (keratin 9)
- L3MBTL3 (L3MBTL histone methyl-lysine binding protein 3)
- LBR (lamin B receptor)
- LMNA (lamin A/C)
- LRPPRC (leucine rich pentatricopeptide repeat containing)
- MATR3 (matrin 3)
- MAVS (mitochondrial antiviral signaling protein)
- MSH2 (mutS homolog 2)
- MSH6 (mutS homolog 6)
- MYBBP1A (MYB binding protein 1a)
- MYO1B (myosin IB)
- MYO1C (myosin IC)
- MYO6 (myosin VI)
- NAT10 (N-acetyltransferase 10)
- NCAPG (non-SMC condensin I complex subunit G)
- NDUFS1 (NADH:ubiquinone oxidoreductase core subunit S1)
- NOC2L (NOC2 like nucleolar associated transcriptional repressor)
- NOLC1 (nucleolar and coiled-body phosphoprotein 1)
- NOTCH3 (notch receptor 3)
- NPLOC4 (NPL4 homolog, ubiquitin recognition factor)
- NUCLEOLIN (nucleolin multifunctional protein)
- NUMA1 (nuclear mitotic apparatus protein 1)
- NUP205 (nucleoporin 205)
- NUP93 (nucleoporin 93)
- NUP98 (nucleoporin 98 and 96 precursor)
- PARP1 (poly(ADP-ribose) polymerase 1)
- PCLO (piccolo presynaptic cytomatrix protein)
- PGAP1 (post-GPI attachment to proteins inositol deacylase 1)
- PMM1 (phosphomannomutase 1)
- POLG (DNA polymerase gamma, catalytic subunit)
- PPM1G (protein phosphatase, Mg2+/Mn2+ dependent 1G)
- PRKDC (protein kinase, DNA-activated, catalytic subunit)
- PRMT5 (protein arginine methyltransferase 5)
- PRMT6 (protein arginine methyltransferase 6)
- RAB13 (RAB13, member RAS oncogene family)
- RB1 (RB transcriptional corepressor 1)
- RBSN (rabenosyn, RAB effector)
- RFC1 (replication factor C subunit 1)
- RGS3 (regulator of G protein signaling 3)
- RHOT1 (ras homolog family member T1)
- RHOT2 (ras homolog family member T2)
- RPS27L (ribosomal protein S27 like)
- RPS3 (ribosomal protein S3)
- SCD (stearoyl-CoA desaturase)
- SEC61A1 (SEC61 translocon subunit alpha 1)
- SFMBT1 (Scm like with four mbt domains 1)
- SHOC2 (SHOC2 leucine rich repeat scaffold protein)
- SLC16A3 (solute carrier family 16 member 3)
- SLC25A10 (solute carrier family 25 member 10)
- SLC25A3 (solute carrier family 25 member 3)
- SLC25A4 (solute carrier family 25 member 4)
- SLC25A5 (solute carrier family 25 member 5)
- SLC25A6 (solute carrier family 25 member 6)
- SLC27A4 (solute carrier family 27 member 4)
- SLC2A1 (solute carrier family 2 member 1)
- SMARCA1 (SNF2 related chromatin remodeling ATPase 1)
- SMPD4 (sphingomyelin phosphodiesterase 4)
- SP1 (Sp1 transcription factor)
- STT3A (STT3 oligosaccharyltransferase complex catalytic subunit A)
- SUN2 (Sad1 and UNC84 domain containing 2)
- SUV39H1 (SUV39H1 histone lysine methyltransferase)
- TCERG1 (transcription elongation regulator 1)
- TCF7L2 (transcription factor 7 like 2)
- TECR (trans-2,3-enoyl-CoA reductase)
- TFRC (transferrin receptor)
- TMEM33 (transmembrane protein 33)
- TNXB (tenascin XB)
- TRIM23 (tripartite motif containing 23)
- TRIM28 (tripartite motif containing 28)
- TRRAP (transformation/transcription domain associated protein)
- UBA52 (ubiquitin A-52 residue ribosomal protein fusion product 1)
- UBC (ubiquitin C)
- WRN (WRN RecQ like helicase)
- XRCC5 (X-ray repair cross complementing 5)
- XRCC6 (X-ray repair cross complementing 6)
- ZBED4 (zinc finger BED-type containing 4)
- ZC3H11A (zinc finger CCCH-type containing 11A)
- ZNF148 (zinc finger protein 148)
- ZNF300 (zinc finger protein 300)

Set: GTPBP2
GTP binding protein 2. GTP-binding proteins, or G proteins, constitute a superfamily capable of binding GTP or GDP. G proteins are activated by binding GTP and are inactivated by hydrolyzing GTP to GDP. This general mechanism enables G proteins to perform a wide range of biologic activities.[supplied by OMIM, Jan 2003] (NCBI Entrez Gene Database, 54676)
Link: http://www.ncbi.nlm.nih.gov/gene/54676
